CAMK2G (Homo sapiens): relations recorded in MSigDB transcription factor motif sets

CAMK2G has its expression controlled by CEBPG; ESRRA; FOXO1; MAZ; PAX4; REPIN1; SF1; SP1; TCF3; TFCP2; UBP1.